pantothenate transmembrane transport
Macaca mulatta, Gene Ontology annotations

The process in which pantothenate is transported across a membrane. Pantothenate is the anion of pantothenic acid, the amide of beta-alanine and pantoic acid; it is a B complex vitamin that is a constituent of coenzyme A and is distributed ubiquitously in foods.

Identifier: GO:0015887
Synonyms: pantothenate membrane transport; pantothenate transport; vitamin B5 transport
Parent terms: is a monocarboxylic acid transport; is a vitamin transmembrane transport; is a modified amino acid transport; is a carboxylic acid transmembrane transport
Aspect: biological process
Evidence codes: IBA biological aspect of ancestor; IEA electronic annotation

Genes annotated directly (1):
- SLC5A6 (solute carrier family 5 member 6): involved in, IEA; IBA
